# cone-rod dystrophy 21

Organism: Saccharomyces cerevisiae S288C
Source: Alliance of Genome Resources disease annotations
Evidence codes: IEA electronic annotation

A cone-rod dystrophy that has material basis in homozygous or compound heterozygous mutation in the DRAM2 gene on chromosome 1p13.

Associated genes (1):
- SFK1 (Sfk1p): implicated via orthology, IEA based on DRAM2 (Hsa), Dram2 (Mmu)

Identifier: DOID:0081447
Synonyms: CORD21; DRAM2-RELATED DISORDER
Parent terms: is a cone-rod dystrophy; is a autosomal recessive disease
